Disease: Insulin Sensitivity
Species: Homo sapiens
Database: DisGeNET, curated associations
UMLS: C0920563
Class: Pathologic Function

Associated genes (60):
- ACACB (acetyl-CoA carboxylase beta): score 0.30; CTD; 1 papers
- ADRB2 (adrenoceptor beta 2): score 0.30; CTD; 1 papers
- AHR (aryl hydrocarbon receptor): score 0.30; CTD; 1 papers
- AR (androgen receptor): score 0.30; CTD; 1 papers
- STS (steroid sulfatase): score 0.30; CTD; 1 papers
- C3 (complement C3): score 0.30; CTD; 1 papers
- CASP1 (caspase 1): score 0.30; CTD; 1 papers
- CD36 (CD36 molecule (CD36 blood group)): score 0.30; CTD; 1 papers
- CD40 (CD40 molecule): score 0.30; CTD; 1 papers
- CD68 (CD68 molecule): score 0.30; CTD; 1 papers
- CPE (carboxypeptidase E): score 0.30; CTD; 1 papers
- CTF1 (cardiotrophin 1): score 0.30; CTD; 1 papers
- EGFR (epidermal growth factor receptor): score 0.30; CTD; 1 papers
- GH1 (growth hormone 1): score 0.30; CTD; 1 papers
- GNAS (GNAS complex locus): score 0.30; CTD; 1 papers
- GPX3 (glutathione peroxidase 3): score 0.30; CTD; 1 papers
- HMGA1 (high mobility group AT-hook 1): score 0.30; CTD; 1 papers
- HMOX1 (heme oxygenase 1): score 0.30; CTD; 2 papers
- NR4A1 (nuclear receptor subfamily 4 group A member 1): score 0.30; CTD; 1 papers
- HSD11B1 (hydroxysteroid 11-beta dehydrogenase 1): score 0.30; CTD; 1 papers
- IGFALS (insulin like growth factor binding protein acid labile subunit): score 0.30; CTD; 1 papers
- IGFBP2 (insulin like growth factor binding protein 2): score 0.30; CTD; 1 papers
- INS (insulin): score 0.30; CTD; 3 papers
- INSR (insulin receptor): score 0.30; CTD; 2 papers
- IRS1 (insulin receptor substrate 1): score 0.30; CTD; 1 papers
- ITGAM (integrin subunit alpha M): score 0.30; CTD; 1 papers
- KCNJ11 (potassium inwardly rectifying channel subfamily J member 11): score 0.30; CTD; 1 papers
- LEP (leptin): score 0.30; CTD; 3 papers
- LEPR (leptin receptor): score 0.30; CTD; 6 papers
- LIPC (lipase C, hepatic type): score 0.30; CTD; 1 papers
- MC4R (melanocortin 4 receptor): score 0.30; CTD; 1 papers
- MRC1 (mannose receptor C-type 1): score 0.30; CTD; 1 papers
- NOS3 (nitric oxide synthase 3): score 0.30; CTD; 4 papers
- PIK3R1 (phosphoinositide-3-kinase regulatory subunit 1): score 0.30; CTD; 1 papers
- PLTP (phospholipid transfer protein): score 0.30; CTD; 1 papers
- PPARA (peroxisome proliferator activated receptor alpha): score 0.30; CTD; 2 papers
- PPARG (peroxisome proliferator activated receptor gamma): score 0.30; CTD; 3 papers
- PRKAA1 (protein kinase AMP-activated catalytic subunit alpha 1): score 0.30; CTD; 1 papers
- PRKAA2 (protein kinase AMP-activated catalytic subunit alpha 2): score 0.30; CTD; 1 papers
- PRKAR1A (protein kinase cAMP-dependent type I regulatory subunit alpha): score 0.30; CTD; 1 papers
- PTEN (phosphatase and tensin homolog): score 0.30; CTD; 1 papers
- PTPN1 (protein tyrosine phosphatase non-receptor type 1): score 0.30; CTD; 1 papers
- CCL2 (C-C motif chemokine ligand 2): score 0.30; CTD; 1 papers
- SELENOP (selenoprotein P): score 0.30; CTD; 1 papers
- SLC2A4 (solute carrier family 2 member 4): score 0.30; CTD; 1 papers
- SOD2 (superoxide dismutase 2): score 0.30; CTD; 1 papers
- SREBF1 (sterol regulatory element binding transcription factor 1): score 0.30; CTD; 1 papers
- SREBF2 (sterol regulatory element binding transcription factor 2): score 0.30; CTD; 1 papers
- TNF (tumor necrosis factor): score 0.30; CTD; 2 papers
- XBP1 (X-box binding protein 1): score 0.30; CTD; 1 papers
- NR4A3 (nuclear receptor subfamily 4 group A member 3): score 0.30; CTD; 1 papers
- IRS2 (insulin receptor substrate 2): score 0.30; CTD; 1 papers
- CD163 (CD163 molecule): score 0.30; CTD; 1 papers
- ADIPOQ (adiponectin, C1Q and collagen domain containing): score 0.30; CTD; 2 papers
- SIRT1 (sirtuin 1): score 0.30; CTD; 5 papers
- RETN (resistin): score 0.30; CTD; 1 papers
- TRIB3 (tribbles pseudokinase 3): score 0.30; CTD; 1 papers
- NEIL1 (nei like DNA glycosylase 1): score 0.30; CTD; 1 papers
- KLF14 (KLF transcription factor 14): score 0.30; CTD; 1 papers
- METRNL (meteorin like, glial cell differentiation regulator): score 0.30; CTD; 1 papers
